Organism: Homo sapiens
Source: Harmonizome dataset GO Biological Process Annotations 2025
Set type: biological process
Association: gene-biological process associations from curated gene annotations
Measurement: association by literature curation

Genes (14):
- NRP1 (neuropilin 1)
- PLXNA3 (plexin A3)
- SLIT2 (slit guidance ligand 2)
- CHN1 (chimerin 1)
- PLXNA4 (plexin A4)
- SEMA3F (semaphorin 3F)
- EPHA4 (EPH receptor A4)
- ARK2C (arkadia (RNF111) C-terminal like ring finger ubiquitin ligase 2C)
- SEMA3A (semaphorin 3A)
- RNASE1 (ribonuclease A family member 1, pancreatic)
- LHX1 (LIM homeobox 1)
- SLIT3 (slit guidance ligand 3)
- NRP2 (neuropilin 2)
- NCOA3 (nuclear receptor coactivator 3)

Set: motor neuron axon guidance
The process in which the migration of an axon growth cone of a motor neuron is directed to a specific target site in response to a combination of attractive and repulsive cues. (Gene Ontology, GO_0008045)
Link: http://amigo.geneontology.org/amigo/term/GO:0008045
